Organism: Homo sapiens
Source: miEAA, miRWalk GO mature

microRNAs (5):
- hsa-let-7b-5p
- hsa-miR-296-3p
- hsa-miR-455-3p
- hsa-miR-615-3p
- hsa-miR-92b-3p

microRNA set: GO0001302 replicative cell aging
